# resistance to trichostatin A

Organism: Schizosaccharomyces pombe
Source: PomBase single-locus phenotype annotations

An increased chemical resistance phenotype observed in the vegetative growth phase of the life cycle in which cells grow in the presence of a higher concentration of trichostatin A than normal.

Genes whose perturbation gives this phenotype (117):
- abc1 (ABC transmembrane transporter Abc1/Ybt1): abc1delta (deletion, cell growth assay) PMID:21340088
- abc2 (ATP-binding cassette glutathione S-conjugate transporter Abc2): abc2delta (deletion, cell growth assay) PMID:21340088
- abo1 (ATPase histone chaperone Abo1): abo1delta (deletion, cell growth assay) PMID:37787768
- acb1 (acyl-coenzyme A binding protein): acb1delta (deletion, cell growth assay) PMID:37787768
- agn1 (cell wall glucan endo-1,3-alpha-glucosidase Agn1): agn1delta (deletion, cell growth assay) PMID:37787768
- aip1 (actin cortical patch component Aip1): aip1delta (deletion, cell growth assay) PMID:37787768
- alg3 (dolichol-P-Man-dependent alpha(1-3) mannosyltransferase Alg3): alg3delta (deletion, cell growth assay) PMID:37787768
- alp5 (chromatin-remodeling complex subunit Arp4): alp5-1134 (amino_acid_mutation, Not assayed or wild type, microscopy) PMID:15483052
- atf1 (Atf-CREB family transcription factor Atf1): atf1delta (deletion, cell growth assay) PMID:37787768
- atg1 (autophagy serine/threonine protein kinase Atg1): atg1delta (deletion, cell growth assay) PMID:37787768
- atp4 (F0-ATPase subunit atp4): atp4delta (deletion, cell growth assay) PMID:37787768
- brl2 (histone H2B-K119 ubiquitin ligase complex (HULC) subunit, ubiquitin-protein ligase E3 Brl2): brl2delta (deletion, cell growth assay) PMID:37787768
- cap1 (adenylyl cyclase-associated protein Cap1): cap1delta (deletion, cell growth assay) PMID:37787768
- cbp1 (ARS-binding protein Cbp1): cbp1delta (deletion, cell growth assay) PMID:37787768
- cbp8 (protein Cbp8): cbp8delta (deletion, cell growth assay) PMID:37787768
- cdc73 (Cdc73 family RNA polymerase II accessory factor): cdc73delta (deletion, cell growth assay) PMID:37787768
- chp2 (heterochromatin (HP1) family chromodomain protein Chp2): chp2delta (deletion, cell growth assay) PMID:37787768
- ckb1 (CK2 family regulatory subunit Ckb1): ckb1delta (deletion, cell growth assay) PMID:37787768
- cnd1 (condensin complex non-SMC subunit Cnd1): cnd1-L685P (amino_acid_mutation, Not assayed or wild type, cell growth assay) PMID:25764183
- cnd2 (condensin complex non-SMC subunit Cnd2): cnd2-A708V (amino_acid_mutation, Not assayed or wild type, cell growth assay) PMID:25764183
- coq7 (ubiquinone biosynthesis protein Coq7): coq7delta (deletion, cell growth assay) PMID:37787768
- cpc2 (40S ribosomal protein RACK1): cpc2delta (deletion, cell growth assay) PMID:37787768
- csk1 (cyclin-dependent kinase-activating kinase Csk1): csk1delta (deletion, cell growth assay) PMID:37787768
- csr101 (sec14 family protein): csr101delta (deletion, cell growth assay) PMID:37787768
- cwf14 (regulator Swf14): cwf14delta (deletion, cell growth assay) PMID:37787768
- cyc3 (cytochrome c heme lyase): cyc3delta (deletion, cell growth assay) PMID:37787768
- dbl2 (DNA recombination protein Dbl2): dbl2delta (deletion, cell growth assay) PMID:37787768
- dbr1 (RNA lariat debranching enzyme Dbr1): dbr1delta (deletion, cell growth assay) PMID:37787768
- dpe2 (dipeptidyl peptidase): dpe2delta (deletion, cell growth assay) PMID:34984977
- dph3 (diphthamide biosynthesis protein Dph3): dph3delta (deletion, cell growth assay) PMID:37787768
- dsc1 (ubiquitin-protein ligase E3): dsc1delta (deletion, cell growth assay) PMID:37787768
- dsc4 (DSC E3 ubiquitin ligase complex subunit Dsc4): dsc4delta (deletion, cell growth assay) PMID:37787768
- ecm33 (extracellular leucine-rich repeat domain, receptor L domain-like Ecm33): ecm33delta (deletion, cell growth assay) PMID:37787768
- eng1 (cell septum surface endo-1,3-beta-glucanase Eng1): eng1delta (deletion, cell growth assay) PMID:37787768
- erp2 (COPII-coated vesicle-associated protein Erp2/3/4): erp2delta (deletion, cell growth assay) PMID:37787768
- fkh2 (DNA-binding forkhead transcription factor Fkh2): fkh2delta (deletion, cell growth assay) PMID:37787768
- gem1 (ERMES complex GTPase subunit Gem1): gem1delta (deletion, cell growth assay) PMID:37787768
- gpd1 (glycerol-3-phosphate dehydrogenase Gpd1): gpd1delta (deletion, cell growth assay) PMID:34984977
- grn1 (GTPase Grn1): grn1delta (deletion, cell growth assay) PMID:37787768
- hem3 (hydroxymethylbilane synthase): hem3delta (deletion, cell growth assay) PMID:37787768
- hip4 (histone H3.3-H4 chaperone, HIR complex subunit Hip4): hip4delta (deletion, cell growth assay) PMID:37787768
- hmt1 (vacuolar phytochelatin and glutathione S-conjugate ABC family transmembrane transporter Hmt1): hmt1delta (deletion, cell growth assay) PMID:21340088
- iec3 (Ino80 complex subunit Iec3): iec3delta (deletion, cell growth assay) PMID:37787768
- isu1 (Fe-sulfur cluster assembly protein Isu1): isu1delta (deletion, cell growth assay) PMID:37787768
- loz1 (zf-C2H2 type transcription factor): loz1delta (deletion, cell growth assay) PMID:37787768
- lys1 (aminoadipate-semialdehyde dehydrogenase): lys1delta (deletion, cell growth assay) PMID:37787768
- mam1 (M-factor transmembrane transporter Mam1): mam1delta (deletion, cell growth assay) PMID:21340088
- mdl1 (peptide-transporting ATPase): mdl1delta (deletion, cell growth assay) PMID:21340088
- med6 (mediator complex subunit Med6): med6delta (deletion, cell growth assay) PMID:37787768
- mid2 (septin ring organizing protein): mid2delta (deletion, cell growth assay) PMID:37787768
- mme1 (ATP-Mg/Pi carrier protein): mme1delta (deletion, cell growth assay) PMID:37787768
- mms2 (ubiquitin-conjugating enzyme Mms2): mms2delta (deletion, cell growth assay) PMID:37787768
- mpa1 (protein Mpa1): mpa1delta (deletion, cell growth assay) PMID:37787768
- mre11 (Mre11 nuclease): mre11delta (deletion, cell growth assay) PMID:37787768
- mrh5 (RNA helicase): mrh5delta (deletion, cell growth assay) PMID:37787768
- mrs2 (magnesium ion transporter Mrs2): mrs2delta (deletion, cell growth assay) PMID:37787768
- mug70 (protein mug70): mug70delta (deletion, cell growth assay) PMID:37787768
- mus7 (DNA repair protein Mus7/Mms22): mus7delta (deletion, cell growth assay) PMID:37787768
- myp2 (Myo3-like myosin II heavy chain myp2): myp2delta (deletion, cell growth assay) PMID:37787768
- new20 (protein new20): new20delta (deletion, cell growth assay) PMID:37787768
- nse5 (Smc5-6 complex non-SMC subunit Nse5): nse5delta (deletion, cell growth assay) PMID:37787768
- ogm4 (ER membrane O-mannosyltransferase Ogm4): ogm4delta (deletion, cell growth assay) PMID:37787768
- pdc2 (topoisomerase II-associated deadenylation-dependent mRNA-decapping factor): pdc2delta (deletion, cell growth assay) PMID:37787768
- pdr1 (ABC transmembrane transporter Pdr1): pdr1delta (deletion, cell growth assay) PMID:21340088
- pef1 (cyclin-dependent protein kinase Pho85/PhoA-like Pef1): pef1delta (deletion, cell growth assay) PMID:37787768
- pek1 (MAP kinase kinase Pek1): pek1delta (deletion, cell growth assay) PMID:34984977
- pex5 (peroxisomal targeting signal receptor Pex5): pex5delta (deletion, cell growth assay) PMID:37787768
- pmd1 (leptomycin transmembrane transporter Pmd1): pmd1delta (deletion, cell growth assay) PMID:21340088
- pnk1 (DNA kinase/phosphatase Pnk1): pnk1delta (deletion, cell growth assay) PMID:37787768
- ppr2 (PPR repeat-containing protein Ppr2): ppr2delta (deletion, cell growth assay) PMID:37787768
- ptc4 (mitochondrial serine/threonine protein phosphatase PP2C catalytic subunit Ptc4): ptc4delta (deletion, cell growth assay) PMID:37787768
- rad24 (14-3-3 protein Rad24): rad24delta (deletion, cell growth assay) PMID:37787768
- rad55 (DNA recombination mediator, RecA family ATPase Rad55/Rhp55): rad55delta (deletion, cell growth assay) PMID:37787768
- rbd2 (rhomboid protease Rbd2): rbd2delta (deletion, cell growth assay) PMID:37787768
- rdl2 (thiosulfate sulfurtransferase Rdl2): rdl2delta (deletion, cell growth assay) PMID:37787768
- rec14 (Ski complex WD repeat subunit Ski8): rec14delta (deletion, cell growth assay) PMID:37787768
- res2 (MBF transcription factor complex subunit Res2): res2delta (deletion, cell growth assay) PMID:37787768
- rex1 (3'-5'- exoribonuclease Rex1): rex1delta (deletion, cell growth assay) PMID:37787768
- rgp1 (protein sat1): rgp1delta (deletion, cell growth assay) PMID:37787768
- rik1 (CLRC ubiquitin ligase complex WD repeat protein Rik1): rik1delta (deletion, cell growth assay) PMID:37787768
- rlc1 (myosin II regulatory light chain Rlc1): rlc1delta (deletion, cell growth assay) PMID:37787768
- rpl15 (60S ribosomal protein eL15): rpl15delta (deletion, cell growth assay) PMID:37787768
- rpl2802 (60S ribosomal protein uL15): rpl2802delta (deletion, cell growth assay) PMID:37787768
- rpl3703 (60S ribosomal protein eL37): rpl3703delta (deletion, cell growth assay) PMID:37787768
- rpl39 (60S ribosomal protein eL39 RPL39): rpl39delta (deletion, cell growth assay) PMID:37787768
- rpl4301 (60S ribosomal protein eL43): rpl4301delta (deletion, cell growth assay) PMID:37787768
- rpm2 (ATP-dependent RNA helicase Rpm2): rpm2delta (deletion, cell growth assay) PMID:37787768
- rps001 (40S ribosomal protein uS2): rps001delta (deletion, cell growth assay) PMID:37787768
- rps002 (40S ribosomal protein S0B): rps002delta (deletion, cell growth assay) PMID:37787768
- rps1101 (40S ribosomal protein uS17): rps1101delta (deletion, cell growth assay) PMID:37787768
- rps401 (40S ribosomal protein eS4): rps401delta (deletion, cell growth assay) PMID:37787768
- rps502 (40S ribosomal protein uS7): rps502delta (deletion, cell growth assay) PMID:37787768
- rps801 (40S ribosomal protein eS8): rps801delta (deletion, cell growth assay) PMID:37787768
- rsa3 (ribosome assembly protein Rsa3): rsa3delta (deletion, cell growth assay) PMID:37787768
- ryh1 (Rab family GTPase Ryh1): ryh1delta (deletion, cell growth assay) PMID:37787768
- scd2 (Cdc42 GTPase complex scaffold subunit Scd2): scd2delta (deletion, cell growth assay) PMID:37787768
- sft1 (SNARE protein Sft1): sft1delta (deletion, cell growth assay) PMID:37787768
- shd1 (Sla1 family protein Shd1): shd1delta (deletion, cell viability assay) PMID:34984977
- ski2 (Ski complex RNA helicase Ski2): ski2delta (deletion, cell growth assay) PMID:37787768
- sod2 (manganese superoxide dismutase): sod2delta (deletion, cell growth assay) PMID:37787768
- spc2 (signal peptidase subunit Spc2): spc2delta (deletion, cell growth assay) PMID:37787768
- SPOM_SPAC27E2.03C (Obg-like ATPase): ola1delta (deletion, cell growth assay) PMID:37787768
- SPOM_SPAC56E4.03 (aromatic aminotransferase): SPAC56E4.03delta (deletion, cell growth assay) PMID:37787768
- SPOM_SPBC1604.03C (uncharacterized protein): SPBC1604.03cdelta (deletion, cell growth assay) PMID:37787768
- SPOM_SPBC17A3.05C (J domain-containing protein): SPBC17A3.05cdelta (deletion, cell growth assay) PMID:37787768
- SPOM_SPBC18E5.10 (Fe-sulfur cluster assembly protein): SPBC18E5.10delta (deletion, cell viability assay) PMID:34984977
- SPOM_SPCC825.01 (ATP-binding cassette protein): SPCC825.01delta (deletion, cell growth assay) PMID:37787768
- ssn6 (transcriptional corepressor Ssn6): ssn6delta (deletion, cell growth assay) PMID:37787768
- stc1 (CLRC complex-Argonaute linker protein Stc1): stc1delta (deletion, cell growth assay) PMID:37787768
- swd22 (Set1C-histone-H3K4 methyltransferase complex subunit Swd2): swd22delta (deletion, cell growth assay) PMID:37787768
- tea1 (cell end marker Tea1): tea1delta (deletion, cell growth assay) PMID:37787768
- tfs1 (transcription elongation factor Tfs1): tfs1delta (deletion, cell viability assay) PMID:34984977
- tip1 (CLIP170 family protein Tip1): tip1delta (deletion, cell growth assay) PMID:37787768
- tpp1 (trehalose-6-phosphate phosphatase Tpp1): tpp1delta (deletion, cell growth assay) PMID:37787768
- tpp2 (tripeptidyl-peptidase II Tpp2): tpp2delta (deletion, cell growth assay) PMID:37787768
- wis1 (mitogen-activated protein kinase kinase Wis1): wis1delta (deletion, cell viability assay) PMID:34984977
- yta12 (m-AAA protease Yta12): yta12delta (deletion, cell growth assay) PMID:37787768

Identifier: FYPO:0000327
Synonyms: resistance to trichostatin A during vegetative growth; resistant to trichostatin A
Parent terms: is a increased resistance to chemical during vegetative growth
